# Foxp4 (forkhead box P4)

Organism: Mus musculus
Source: DoRothEA, low-confidence levels D and E
Confidence scale: A (highest, curated) to E (lowest, predicted from motifs or co-expression)

Confidence E, negative mode of regulation (301):
Aars1, Abca3, Abhd12, Abhd8, Abtb2, Adck2, Agap3, Agpat1, Agpat2, Ahdc1, Akt1, Akt2, Alkbh5, Ankrd42, Ap3d1, Arf1, Arhgef17, Arl8a, Atn1, Atoh8, Atp13a2, Atp9a, Atxn2l, Avpi1, Axin1,
B4galnt3, Bahd1, Baiap2, Bcam, Bcl7a, Bcorl1, Bet1l, Bok, Bsg, Cacfd1, Cacnb1, Cadm4, Cant1, Caskin2, Ccdc107, Ccdc120, Ccdc92, Cdc42ep1, Cdip1, Cdipt, Cdr2l, Celsr2, Cep170b, Cers2, Cfap36,
Cherp, Chpf, Cic, Cited4, Ciz1, Ckb, Cldn4, Cluh, Cracr2b, Crtc2, Crtc3, Ctbp2, Ctdsp1, Ctf1, Cxxc5, Cystm1, Dda1, Ddr1, Dgcr2, Dmtn, Dmwd, Dpf2, Dtnbp1, Dvl1, Dvl2,
Dvl3, Ece1, Eci1, Eeig1, Eno2, Erbb2, Esrra, Etnk2, Ezh1, Fam222a, Fbrsl1, Fbxw4, Fgfrl1, Fkbp8, Fkrp, Fxr2, Fzd5, Git1, Glis2, Gna11, Gprc5c, Gpx4, Gse1, Gsk3a, Gtf2ird1,
Habp4, Hgs, Hmces, Hmga1, Hmga1b, Hsf1, Ift140, Igsf8, Inppl1, Ints15, Iqsec1, Irf2bpl, Itga3, Jtb, Kcnj11, Kdm6b, Khsrp, Kif1c, Klc2, Klhl21, Larp6, Lmntd2, Lmtk3, Lrig1, Lrp5,
Lrrc61, Lrwd1, Ltbp4, Lzts3, Mad1l1, Madd, Maf1, Mafg, Manbal, Map1s, Map3k3, Mapk8ip1, Mark4, Mex3d, Mgrn1, Misp3, Mllt1, Mroh1, Mrtfa, Msi1, Myh14, Myo1c, Naa60, Nab2, Nadk,
Nckipsd, Ncor2, Nfatc1, Nfe2l1, Nr1h2, Nrtn, Ogfod3, Otud5, P2ry1, P4htm, Pacs1, Pak4, Palm, Pcif1, Peli3, Pex14, Pgap6, Phf1, Phf2, Phlpp2, Pip5k1c, Pitpnm1, Pkd1, Plxnb1, Plxnb2,
Pmepa1, Pnpla2, Pnpla6, Poldip3, Polrmt, Ppp1r13b, Ppp1r13l, Ppp1r16a, Ppp1r26, Prdm16, Prelp, Prkcd, Prrc2a, Ptpn23, Ptprf, Pygb, Rab11b, Rab11fip3, Rab40b, Rab8b, Rabep2, Rabl6, Radil, Rai1, Raly,
Rassf7, Raver1, Rbm38, Rbpms, Rce1, Repin1, Rgl3, Rhbdd2, Rhbdf1, Rnf216, Rtn4r, Sack1g, Samd4b, Sbf1, Scaf1, Scamp4, Scmh1, Scyl1, Sdf4, Sf3a2, Sf3b2, Sigirr, Six5, Ski, Slc25a1,
Slc25a23, Slc25a42, Slc2a8, Slc38a10, Slc4a2, Slc66a1, Smad6, Smpd4, Snta1, Sorbs3, Spata2, Spata2l, Specc1l, Spen, Spindoc, Spry4, Spryd3, Sqstm1, Ssh3, St6galnac6, Stard10, Strn4, Sun2, Supt5, Sympk,
Synpo, Syvn1, Tada2b, Tbc1d10b, Tcf3, Tcf7l1, Tesk1, Tfe3, Tfeb, Thap4, Ticam1, Tle2, Tle5, Tmed4, Tmem115, Tmem121, Tmem184b, Tmem201, Tnrc18, Tollip, Tppp, Trim28, Trim8, Tusc2, Usp11,
Vegfb, Vps37c, Wbp2, Wdtc1, Wiz, Wtip, Wwp2, Xab2, Xylt2, Zbtb4, Zbtb42, Zbtb7b, Zc3h18, Zcchc14, Zer1, Zfp219, Zfp553, Zfp579, Zfp592, Zfp653, Zfp703, Zfp777, Zfp787, Zfp853, Zfpm1,
Znrf1
